# midface hypoplasia

Organism: Mus musculus
Source: Mouse Genome Informatics, Mammalian Phenotype annotations of single-gene genotypes

decrease in the number of normal cells in normal arrangement in the midface, typically resulting in decreased size and leading to a concave-looking face

Genes whose perturbation gives this phenotype (19):
- Alx1 (ALX homeobox 1): Alx1<em1Jian>/Alx1<em1Jian> PMID:35127681
- Arl6 (ADP-ribosylation factor-like 6): Arl6<tm2Vcs>/Arl6<tm2Vcs> PMID:27170093
- Bcl11b (B cell leukemia/lymphoma 11B): Bcl11b<m1Jpk>/Bcl11b<tm1Jpk> PMID:23727454
- Br (brachyrrhine): Br/Br<+> PMID:8379293; Br/Br PMID:9482226
- Cdk13 (cyclin dependent kinase 13): Cdk13<tm1d(EUCOMM)Hmgu>/Cdk13<tm1d(EUCOMM)Hmgu> PMID:31440507
- Col2a1 (collagen, type II, alpha 1): Col2a1<tm1.1Ksec>/Col2a1<+> PMID:20730911; Col2a1<tm1.1Ksec>/Col2a1<tm1.1Ksec> PMID:20730911
- E330023G01Rik (RIKEN cDNA E330023G01 gene): E330023G01Rik<Tn(pb-Act-RFP)1.1Zhu>/E330023G01Rik<Tn(pb-Act-RFP)1.1Zhu> PMID:24565867
- Fgf9 (fibroblast growth factor 9): Fgf9<Eks>/Fgf9<Eks> PMID:12140681
- Fgfr1 (fibroblast growth factor receptor 1): Fgfr1<tm2.1Cxd>/Fgfr1<+> PMID:10942429; Fgfr1<tm2.1Cxd>/Fgfr1<+> PMID:21538817
- Fgfr2 (fibroblast growth factor receptor 2): Fgfr2<tm3Ewj>/Fgfr2<+> PMID:22585574; Fgfr2<tm3.1Cxd>/Fgfr2<+> PMID:18242159
- Fgfr3 (fibroblast growth factor receptor 3): Fgfr3<tm1Llm>/Fgfr3<+> PMID:19073250; Fgfr3<tm1.1(FGFR3*)Ytc>/Fgfr3<tm1.1(FGFR3*)Ytc> PMID:28230213; Fgfr3<tm1.1(FGFR3*)Ytc>/Fgfr3<+> PMID:28230213
- Fgfrl1 (fibroblast growth factor receptor-like 1): Fgfrl1<tm1.1Ptew>/Fgfrl1<tm1.1Ptew> PMID:19383940
- Frem1 (Fras1 related extracellular matrix protein 1): Frem1<bat>/Frem1<bat> PMID:21507892
- Gas1 (growth arrest specific 1): Gas1<tm1Fan>/Gas1<tm1Fan> PMID:17525797
- Hcfc1 (host cell factor C1): Hcfc1<em1Poche>/Y PMID:35013307
- Ift27 (intraflagellar transport 27): Ift27<tm1b(EUCOMM)Hmgu>/Ift27<tm1b(EUCOMM)Hmgu> PMID:25446516
- Nipbl (NIPBL cohesin loading factor): Nipbl<Gt(RRS564)Byg>/Nipbl<+> PMID:19763162
- Ror2 (receptor tyrosine kinase-like orphan receptor 2): Ror2<tm1Ymi>/Ror2<tm1Ymi> PMID:14745966
- Vax1 (ventral anterior homeobox 1): Vax1<tm1Pgr>/Vax1<tm1Pgr> PMID:28771384

Identifier: MP:0012085
Synonyms: hypoplastic midface; mid-face hypoplasia; midface retrusion; midfacial hypoplasia
Parent terms: is a abnormal snout morphology; is a face hypoplasia; is a abnormal midface morphology
